Organism: Homo sapiens
Source: Harmonizome
curated annotations of genes with biological processes

CHGA, CLSTN1, KIT (mast cell migration; The movement of a mast cell within or between different tissues and organs of the body. (Gene Ontology, GO_0097531))
GOLT1A, GOT1L1 (aspartate biosynthetic process; The chemical reactions and pathways resulting in the formation of aspartate, the anion derived from aspartic acid, 2-aminobutanedioic acid. (Gene Ontology, GO_0006532))
DLL1, TM2D3 (lateral inhibition; Signaling between cells of equivalent developmental potential that results in these cells adopting different developmental fates. An example is the suppression by cells with a particular fate of the adoption of the same fate by surrounding cells. (Gene Ontology, GO_0046331))
PHOX2B (retrotrapezoid nucleus neuron differentiation; The process in which a relatively unspecialized cell acquires specialized features of a neuron whose cell body resides in the retrotrapezoid nucleus. (Gene Ontology, GO_0061452))
LUZP1, VPS4A (contractile ring contraction)
CST3, DPP4, GLMN, TGFB1 (negative regulation of extracellular matrix disassembly; Any process that decreases the rate, frequency or extent of extracellular matrix disassembly. Extracellular matrix disassembly is a process that results in the breakdown of the extracellular matrix. (Gene Ontology, GO_0010716))
DNAJC6, GAK (regulation of clathrin coat assembly)
APOA1, CD36, LDLR, SCARB1, STARD4, STARD5 (cholesterol import; The directed movement of cholesterol into a cell or organelle. (Gene Ontology, GO_0070508))
NEFH, NEFL, NEFM (neurofilament bundle assembly; The assembly of neurofilaments into bundles, in which the filaments are longitudinally oriented, with numerous crossbridges between them. Neurofilament bundles may be cross-linked to each other, to membrane-bounded organelles or other cytoskeletal structures such as microtubules. (Gene Ontology, GO_0033693))
CLYBL (regulation of vitamin metabolic process; Any process that modulates the frequency, rate or extent of the chemical reactions and pathways involving a vitamin, one of a number of unrelated organic substances that occur in many foods in small amounts and that are necessary in trace amounts for the normal metabolic functioning of the body. (Gene Ontology, GO_0030656))
UGT1A1, UGT1A4 (bilirubin conjugation; The chemical reactions and pathways resulting in the formation of bilirubin monoglucuronide or bilirubin diglucuronide, water-soluble derivatives of bilirubin. (Gene Ontology, GO_0006789))
ANO1, SLC26A4, SLC26A7, SLC5A5, SLC5A6, SLC5A8 (iodide transport; The directed movement of iodide into, out of or within a cell, or between cells, by means of some agent such as a transporter or pore. (Gene Ontology, GO_0015705))
LHX1, LHX9, UNC5A, UNC5B (anterior/posterior axon guidance; The process in which the migration of an axon growth cone is directed to a specific target site along the anterior-posterior body axis in response to a combination of attractive and repulsive cues. The anterior-posterior axis is defined by a line that runs from the head or mouth of an organism to the tail or opposite end of the organism. (Gene Ontology, GO_0033564))
DNAAF11, HSD17B3, LHCGR, SHH, TBX3, WT1 (reproductive system development; The progression of the reproductive system over time from its formation to the mature structure. The reproductive system consists of the organs that function in reproduction. (Gene Ontology, GO_0061458))
IPMK, ITPKB, SYCP2 (inositol trisphosphate metabolic process; The chemical reactions and pathways involving myo-inositol phosphate, 1,2,3,4,5,6-cyclohexanehexol, with three phosphate groups attached. (Gene Ontology, GO_0032957))
NSG1 (neurotransmitter receptor cycle)
PAX2 (ureter maturation; A developmental process, independent of morphogenetic (shape) change, that is required for the ureter to attain its fully functional state. The ureter is a muscular tube that transports urine from the kidney to the urinary bladder or from the Malpighian tubule to the hindgut. (Gene Ontology, GO_0035799))
BMP2, BMP5, DKK3, REST (negative regulation of aldosterone metabolic process; Any process that stops, prevents, or reduces the frequency, rate or extent of the chemical reactions and pathways involving aldosterone. (Gene Ontology, GO_0032345))
FURIN (zymogen inhibition; Any process that prevents the proteolytic processing of an inactive enzyme to an active form. (Gene Ontology, GO_0097341))
EPPIN, SEMG1 (negative regulation of cilium movement)
APOA4, APOM, PON1 (regulation of plasma lipoprotein oxidation)
PLOD2 (hydroxylysine biosynthetic process; The chemical reactions and pathways resulting in the formation of hydroxylysine (5-hydroxy-2,6-diaminohexanoic acid), a chiral alpha-amino acid. (Gene Ontology, GO_0046947))
DAO (D-serine catabolic process; The chemical reactions and pathways resulting in the breakdown of D-serine, the D-enantiomer of serine, i.e. (2S)-2-amino-3-hydroxypropanoic acid. (Gene Ontology, GO_0036088))
DEFB124, IL6, INAVA, IRAK3, IRF5, RELA (response to peptidoglycan; Any process that results in a change in state or activity of an organism (in terms of movement, secretion, enzyme production, gene expression, etc.) as a result of a peptidoglycan stimulus. Peptidoglycan is a bacterial cell wall macromolecule. (Gene Ontology, GO_0032494))
DHDH, NUDT5, XYLB (pentose catabolic process; The chemical reactions and pathways resulting in the breakdown of a pentose, any monosaccharide with a chain of five carbon atoms in the molecule. (Gene Ontology, GO_0019323))
NFATC3 (DN4 thymocyte differentiation)
WARS2 (mitochondrial tryptophanyl-tRNA aminoacylation)
MARCHF7, TAF1 (negative regulation of protein autoubiquitination)
DHFR, DHFR2 (dihydrofolate metabolic process; The chemical reactions and pathways involving dihydrofolate, the dihydroxylated derivative of folate. (Gene Ontology, GO_0046452))
CERS2, DICER1, RNF10, SKI (negative regulation of Schwann cell proliferation; Any process that decreases the frequency or extent of the multiplication or reproduction of Schwann cells, resulting in the expansion of their population. Schwann cells are a type of glial cell in the peripheral nervous system. (Gene Ontology, GO_0010626))

Collection: GO Biological Process Annotations 2025
